Organism: Homo sapiens
Source: Enrichr library PheWeb 2019
Set type: genes mapped to variants associated with a trait
Resource: http://pheweb.sph.umich.edu/

Genes (21):
LTK, TBL1XR1, DPH6, GLYATL2, VSX1, NUSAP1, ANGPT1, RTF1, MAP2K7, ALG10, ZNF608, EVI5L, NAT2, WRN, ENTPD6, EPC1, POTEC, LRRC38, TUBA3C, IQSEC3, ADRA1B

Gene list: Congenital deformities of feet
